microRNA set: NONHSAG048840
Species: Homo sapiens
Database: miEAA, NPInter mature

microRNAs (6):
- hsa-miR-369-3p
- hsa-miR-655-3p
- hsa-miR-216a-3p
- hsa-miR-374c-5p
- hsa-miR-3681-3p
- hsa-miR-582-3p
